Actinia equina: curated Gene Ontology annotations
Source: UniProt-GOA
Evidence codes: EXP inferred from experiment; ISS sequence or structural similarity

extracellular region (cellular component, GO:0005576)
- P0C1H2 (Equinatoxin-3): located in, ISS
- Q93109 (DELTA-actitoxin-Aeq1b): located in, ISS
- P0C1H1 (Equinatoxin-1''): located in, ISS
- P0DY21 (Equinin B): located in, EXP PMID:38667789
- P0C1H0 (Equinatoxin-1): located in, ISS
- Q9Y1U9 (DELTA-actitoxin-Aeq1c): located in, ISS
- P81897 (Kappa-actitoxin-Aeq4a): located in, ISS
- P81439 (Equistatin): located in, EXP PMID:9153250
- P0DY20 (Equinin A): located in, EXP PMID:38667789
- P61914 (DELTA-actitoxin-Aeq1a): located in, ISS

nematocyst (cellular component, GO:0042151)
- P0C1H2: located in, ISS
- Q93109: located in, ISS
- P0C1H1: located in, ISS
- P0C1H0: located in, ISS
- Q9Y1U9: located in, ISS
- P81897: located in, ISS
- P61914: located in, ISS
